Organism: Mus musculus
Source: Enrichr library Allen Brain Atlas
Set type: genes expressed above or below the brain average in a brain structure
Resource: http://www.brain-map.org/

Up-regulated or higher (301):
Ccr10 Adam32 Adh5 ADSS Afap1l1 Afg1l Ager Akirin1 Aldh1b1 Alg6 Alkbh8 Ambra1 Ankra2 Apbb1 Aph1b Ascc1 Ash1l B3gnt2 Bmal2 Bmp4 Brd7 C10ORF90 C11ORF97 C12ORF45 C12ORF71
C14ORF159 C15ORF52 C16ORF92 C17ORF49 C19ORF81 Cacna1b Casp3 Cav2 Ccdc81 Ccl5 Ccna2 Cd180 Cdc14a Cdc14b Cdc34 Cep55 Chac1 Chfr Chmp6 Chst4 Clca2 Cldn17 Clic5 Clspn Cmklr1
Cnpy4 Col24a1 Cpa5 Crk Crygs Ctnna2 Cuzd1 Cwc22 D130043K22Rik Dab2ip Dcbld2 Dct Disc1 Dnttip2 Dpep3 Dus4l Dut E2f4 E2f7 Ecd Eme1 Enpp6 Erap1 Ercc4 Espl1
Esrp1 Etfa Evx1 Exosc2 Fam120a Fam124a Fancg Fdft1 Fgd2 Fgr Foxn4 Foxo3 Gart Gas2l3 Ghrl Gimap8 Gipr Glis1 Gmeb1 Gnb4 Gpr20 Gpr21 Gpr35 Grip2 Grpr
Gsdma Gtsf1 Hcrt Hint2 Hipk3 Hoxc11 Hoxc6 Hrh4 Hs3st2 Ide Ier3 Igsf6 Iho1 Inhbc Inppl1 Insig2 Itga2b Jdp2 Kat14 Elk3 Kcnj1 Kcnrg Kctd10 Kctd14 Kdm4d
KIAA0101 KIAA1462 L3mbtl3 Lag3 Larp1 Lars2 Lcorl Leng9 Lgals12 Lig1 Lnx1 LOC100129361 Lpcat3 Lrp3 Lrrn4cl Lsm14b LTO1 Lypd3 Macrod2 Mcm7 Meaf6 Med10 Mertk Mindy1 Mixl1
Mmadhc MORC2 Mpdu1 Mrm3 Muc20 Myl4 Myof Nanos2 Ndfip2 Nexn Nfs1 Npepl1 Nr1i3 Nudt14 Nyx Ocrl Ofd1 Opn4 Oprk1 OR7C1 Otud7b P2rx1 P4ha3 Paics Pax4
Pcdha3 Pcif1 Pde6d Pdgfa Pgap1 Pglyrp3 Phyh Pick1 Pigk Pik3ap1 Pik3r5 Pkd1l1 Pkdrej Plaur Plk4 Plod2 Poll Polr2f Polr2k Polr3h Pop4 Popdc3 Ppp1ca Ppp1r15b Ppp1r3f
Ppp1r9b Ppp6c Ppt1 Ppwd1 Prokr1 Prpf39 Prss16 Prss22 Prss38 Ptgs1 Rab9 Rabif Rad18 Rassf2 Rell1 Rfc2 Rhbdl2 Rnf130 Rnf138 Rnf151 Rom1 Ros1 Rufy4 Runx1 Rxfp1
Samd15 Samd4b Samd7 Scn11a Septin7 Serpini2 Setd4 Sfrp4 Sh3gl3 Slc10a7 Slc12a1 Slc25a44 Slc30a4 Slc30a7 Slc35a5 Slc37a1 Slc5a1 Slc9a4 Slitrk5 Spire1 Srbd1 Ssh1 Ssr4 Ssrp1 Stac2
Suclg2 Syt12 Taf6 Tal2 Tapbp Tbcd Tbck Tbrg1 Tbx3 Thoc3 Timm8b Tlx2 Tmem11 Tmem160 Tmem196 Tmem247 Tmem9 Tmpo Tmub2 Tpd52 Trip11 Trpc4ap Tsga13 Tslp Txndc15
Usp10 Vezf1 Vps72 Wars2 Wdr46 Wrap53 Yju2 Ypel3 Ythdc1 Zbtb10 Zbtb8os Zc3h14 Zc3h6 Zdhhc9 Zfp281 Zfp697 Zfp830 Zmynd15 ZNF169 ZNF3 ZNF395 ZNF606 ZNF777 ZNF790 ZNF91
Znhit2

Down-regulated or lower (300):
Atpsckmt, Naa30, Zfp182, RSPH3, Slc15a3, Ndufaf1, Fgd1, Ppp4c, Mc3r, Dppa4, Brix1, Bicc1, Unc119, Kirrel2, Hemgn, Smoc1, C1ql2, Fkbp11, Il13ra1, Lrp2bp, Tbx2, Cdc20, Parp10, Kif2c, Iqcf1,
Tinagl1, Jam2, Ctss, Thumpd1, Calhm4, Rnf216, Lefty1, Fermt3, Noxo1, Yod1, Slc13a3, Tex101, Slc22a13, Slc26a5, Ostc, Nrg4, Trim31, Nt5c3, Slc35e1, Them5, Gzmk, Slc25a15, Grm6, Ahcy, ZNF778,
Nup58, Chpt1, Cenpn, Lztfl1, Eif4a3, Wdr31, Tcaf2, Tas1r3, Srebf1, Itgb3bp, STRA13, Immp2l, Asb1, Gabrp, Fxyd4, Fbxl13, Itga3, Tspan8, Rc3h1, Mycbpap, Slc38a4, Fars2, Pgf, Tmco1, Tmtc4,
C19ORF38, Gulp1, C3ORF52, P2ry10, Slc28a2, Tcf7l1, Ankmy2, Sass6, Arrdc1, Tmub1, Gldn, Cyb561d2, Zswim5, Stat3, Zfhx4, Cyp51, Gtpbp10, FAM127A, Art4, Rnf128, Hars2, Uck1, Efemp2, Batf3, Lrig1,
Dok7, Slc22a12, Wbp4, Zfp687, Il2ra, KIAA1217, Pou4f1, Ankar, Mgmt, Arhgef26, Mep1b, TAS2R41, Cma1, Htr2c, C1galt1, Haus1, Tcl1, Hoxc9, Slc26a6, Dnmt3b, Dera, Decr1, Hmga1, Ctrl, Mfsd2a,
Ttpa, Prss41, Klhl34, Impg2, Txnip, Palb2, Bend3, Vwa5a, Trim9, Fsip2, Ampd3, Cd200r1, Baiap3, Map3k8, Pck1, Pah, Nudcd2, Syap1, Eya2, Letmd1, Cldn12, Reps1, Slc44a4, Lct, Uts2,
Eddm3b, Krcc1, Mfsd6l, Pglyrp1, Gfral, Tbc1d8b, Aldh1a2, Aldh9a1, Serpinf1, Styxl1, Ckap2l, Prrx2, Get1, C20ORF141, Mfng, Adgre5, Chtf18, Elovl3, Tmx1, Nkiras2, Tnip3, Enox2, Brf2, Scamp4, Rarres2,
G3bp1, C16ORF62, Dph2, Traf4, Gnrhr, Caprin2, Il4, Clpb, Dhrs7c, Lhx5, Fuz, Eras, Smc5, Fchsd1, Tom1, Fgd6, C6ORF120, Utf1, Gpn3, Neu2, Gpc4, Cd320, Chad, Msl1, Angptl4,
Pigl, Amtn, Mex3d, Ston1, Kcne3, Pdik1l, Rhoc, Or6s1, Zic5, Arpc2, Lhfpl3, Mmp3, Idh2, Slc35a3, Kcnj16, Col13a1, Asf1a, Mrpl32, Epo, Cst11, Slc12a3, Gpc6, Axin1, Trim68, Aqp7,
Tmem106c, Gli2, Pcbd1, Tmem8b, Fam89b, Csk, Pla2g4a, Loxl4, Rhebl1, Atic, Ccdc146, Mrap2, Thsd4, Suv39h2, NAT6, Ahcyl2, Spmap2l, Cmtm8, Btd, Smpd2, Ppef2, Bcs1l, Grhl2, Fgd4, Scp2,
Itih5, Ermap, Pgghg, Hyal1, Myh13, Cdhr2, Dlk1, Pank2, Wdfy1, Cmpk2, Fbxo28, C17ORF98, Ftcd, Hadh, Rps17, Tars1, Baiap2l1, Fbxl12, Kyat1, Mogat2, Fbxw10, Fkbp9, Tsr2, Cacybp, Esco2,
Slc5a9, Tmem184b, Hdc, Masp2, Il17rc, Mtss1, Amy2b, Slc11a2, Zbtb49, Crispld2, Sfr1, Lrat, REG1A, Cela1, Slc37a2, Cryba2, Gli1, Pex3, Scfd1, Rasip1, Pappa2, Slc9a8, Tmem80, Guf1, Lgals3

Gene list: Supplemental somatosensory area
